# protein-cysteine S-palmitoyltransferase activity

Organism: Candidozyma auris
Source: Gene Ontology annotations
Aspect: molecular function
Evidence codes: IEA electronic annotation

Catalysis of the transfer of a palmitoyl (systematic name, hexadecanoyl) group to a sulfur atom on the cysteine of a protein molecule, in the reaction hexadecanoyl-CoA + L-cysteinyl-[protein] = CoA + S-hexadecanoyl-L-cysteinyl-[protein].

Genes annotated directly (2):
- B9J08_002034: enables, IEA
- B9J08_000627: enables, IEA

Identifier: GO:0019706
Parent terms: is a palmitoyltransferase activity; is a protein-cysteine S-acyltransferase activity
